Gene list: Meningomyelocele
Species: Homo sapiens
Database: Enrichr library GeDiPNet 2023
Set type: genes associated with a disease
Resource: http://gedipnet.bicnirrh.res.in/

Genes (24):
- ALDH1A2 (aldehyde dehydrogenase 1 family member A2)
- BMPER (BMP binding endothelial regulator)
- CCL2 (C-C motif chemokine ligand 2)
- DACT1 (dishevelled binding antagonist of beta catenin 1)
- DLC1 (DLC1 Rho GTPase activating protein)
- FLNA (filamin A)
- FRAS1 (Fraser extracellular matrix complex subunit 1)
- FREM2 (FRAS1 related extracellular matrix 2)
- FUZ (fuzzy planar cell polarity protein)
- GLI3 (GLI family zinc finger 3)
- GRIP1 (glutamate receptor interacting protein 1)
- H19 (H19 imprinted maternally expressed transcript)
- HES7 (hes family bHLH transcription factor 7)
- IGF2 (insulin like growth factor 2)
- ITGB1 (integrin subunit beta 1)
- KCNQ1OT1 (KCNQ1 opposite strand/antisense transcript 1)
- MTHFR (methylenetetrahydrofolate reductase)
- PORCN (porcupine O-acyltransferase)
- SNRPB (small nuclear ribonucleoprotein polypeptides B and B1)
- SOD1 (superoxide dismutase 1)
- SOD2 (superoxide dismutase 2)
- TBXT (T-box transcription factor T)
- VANGL1 (VANGL planar cell polarity protein 1)
- VANGL2 (VANGL planar cell polarity protein 2)
